# SP2 (Sp2 transcription factor)

Organism: Homo sapiens
Source: ChEA3 tissue library, endocrine glands
Content: genes co-expressed with the factor in samples of this tissue

Co-expressed genes (300):
CDC26, CHMP1A, ARAF, UTP3, VPS37C, GMPR2, CRYL1, SLC33A2, PANK4, TMEM127, DVL3, FTLP14, MLF2, ENDOG, RPSAP9, LDOC1, USF2, CRADD, DHPS, CCDC124, MSRB2, PIGU, SIRT3, IPPK, PAK4,
CUEDC1, MEA1, PIERCE2, CHMP5, SLC25A23, ABITRAM, MORN2, GTF3C5, RAB7A, RP11-76E16.2, EEF1B2P1, TLE2, GALT, CTD-2643K12.1, NACAD, POTEJ, RP11-204C16.4, RANBP3, EIF4A2P4, XXBAC-BPG246D15.9, COX7A2P1, RP11-863K10.4, RPL7AP66, AC083873.4, RP11-229P13.27,
ZNF706, AIFM3, PEX39, RITA1, PRDM6, RP11-439L8.2, OSCP1, RP11-728K20.1, NANOGNB, RP11-119H12.1, GOLGA8S, CTC-428G20.1, FZR1, KLHDC3, CCNYL1, ST13P13, TOP3B, MRPL9, CDADC1, COX6B1P4, GOLGA8G, CSNK1D, HMGN1P38, IFRD2, SPR,
ACTG1P12, MIEF1, TFG, WSB2, RPS7P1, AKR1B1P1, RNF126, PRDX1P1, GOLGA2P9, TMEM60, MED15P1, MED15P7, GAPDHP75, GS1-388B5.1, AC073869.2, OR4A46P, AC018865.5, CIB2, RP1-172I22.1, RP11-569G9.7, TARBP2, RPL29P3, RP11-404G16.2, ARRDC5, NUTM2G,
EVPLL, RPL23AP81, MTND2P21, RPS7P14, BPIFA1, RP11-210H10__A.1, NCOR1P1, RP11-597A11.3, RPL34P18, CENPS, STRAP, HNRNPH3, TUBB8P8, EXOSC4, ANO10, TNFAIP1, SH2D7, SLC35A4, ACOT1, FIZ1, BECN1, RPSAP14, ST13P19, DNAJB5, AC009961.2,
HSPA8P5, CTD-2620I22.2, MRPS7, MYL12B, RP11-685B14.1, RP11-20O24.1, DDAH2, TULP3, RP11-266L9.6, TCEAL3, NFKBIE, KLRC4-KLRK1, AC004987.9, RP3-423B22.5, LSMEM2, RP11-447H19.3, PRAMEF19, AC005176.2, EPS15P1, SMPD4, GSK3A, BLACE, FATE1, HMGB1P4, RP11-420K14.6,
RP11-12A2.1, SBDS, PSMC5, PCGF2, MRPS34, MGME1, TOM1, NAA20, RPL13AP5, PITPNM2, RP13-444K19.1, CA11, RP11-144C15.2, PIP5K1C, ERCC3, MPHOSPH6, CTNND2, ARF3, SHISA4, ARG2, BCORL1, ZFAND2A, TUBBP9, ATF4P4, CDR2L,
PIP4K2C, RPL7P19, SLC35H1, AGPAT1, MLLT1, RP11-435F17.1, CBLL1, CUTA, SPATA24, DCAF5, MIF4GD, TNK1, MAP6, EEF1A1P36, RGS13, EEF1A1P15, NINJ1, TEAD2, DBI, OR11K1P, DNAL4, ANTKMT, MPV17, HNRNPA0, RP11-136I13.1,
RAX2, RPL5P1, TXNDC17, BCL7B, RP1-274L7.4, RP11-16F15.2, RPL8, RPUSD3, IKBKGP1, UBQLN2, MOCS2, SNX5P1, RTL8A, HCG4, MRPL34, RP11-30B1.1, STN1, FLYWCH1, RPS2P7, CHCHD2P5, GOLGA7, C11orf65, RAB35, RP11-330L19.1, DENND1C,
HEBP1, YWHAE, TMEM140, PMF1, CHDH, RBM42, RP11-296A18.5, HMG20B, WDR20, RP11-114G11.3, MTND2P29, AL161905.1, ALDOA, SH3GL1, RP11-467L13.5, SELENOM, CTA-963H5.5, PIH1D1, ZBTB22, VMA22, DYNLT1, SNU13, GAA, CTB-47B8.1, ZC4H2,
PROSER1, FBXW4, ZNF610, ZNF865, WASHC1, RP11-371E8.4, TOR2A, FNDC4, PTMS, AKR7A2, TIMMDC1, RAB11B, DDA1, PRR14, DMRT3, PSMG3, IDH3B, CHMP2B, RPS2P32, POU6F2, HMOX2, NSMF, AL135787.1, IFT57, RPL13AP2,
ENAM, MUC4, EEF1B2P6, FBRS, BEX2, CANT1, CITED2, ITGB1BP1, CD9, GMDS, KDM6B, RPL26P30, CD320, TAF6, SRPRA, ATP6AP1, RELA, EXOSC1, TEAD3, FAM50A, RPS4XP7, METTL5, PHF5A, AC006449.1, AC006449.2
